Oryza sativa Indica Group: curated Gene Ontology annotations (part 1 of 2)
Source: UniProt-GOA
Evidence codes: EXP inferred from experiment; IC inferred by curator; IDA direct assay; IEP expression pattern; IMP mutant phenotype; IPI physical interaction; ISS sequence or structural similarity

(S)-2-hydroxy-acid oxidase activity (molecular function, GO:0003973)
- GLO4 (Peroxisomal (S)-2-hydroxy-acid oxidase GLO4): enables, ISS
- GLO2 (Glycolate oxidase 2): enables, ISS
- GLO5 (Glycolate oxidase 5): enables, ISS
- GLO3 (Glycolate oxidase 3): enables, ISS
- GLO1 (Glycolate oxidase 1): enables, ISS

1,2-diacylglycerol 3-beta-galactosyltransferase activity (molecular function, GO:0046509)
- OsMGD (monogalactosyldiacylglycerol synthase): enables, ISS PMID:15088147

2-hydroxyflavanone C-glucosyltransferase activity (molecular function, GO:0120514)
- CGT (UDP-glycosyltransferase CGT): enables, EXP PMID:19411659

3'-5' DNA helicase activity (molecular function, GO:0043138)
- MCM8 (Probable DNA helicase MCM8): enables, ISS
- MCM9 (Probable DNA helicase MCM9): enables, ISS

AMP binding (molecular function, GO:0016208)
- GH3.8 (Indole-3-acetic acid-amido synthetase GH3.8): enables, ISS PMID:33272567

ATP hydrolysis activity (molecular function, GO:0016887)
- RH10 (DEAD-box ATP-dependent RNA helicase 10): enables, EXP PMID:26848586
- ACT1 (Actin-1): enables, ISS
- ACT2 (Actin-2): enables, ISS
- MCM8: enables, ISS
- ACT7 (Actin-7): enables, ISS
- MCM9: enables, ISS
- H0219H12.4 (ATP-dependent RNA helicase SUV3L, mitochondrial): enables, ISS
- ACT3 (Actin-3): enables, ISS

D-serine ammonia-lyase activity (molecular function, GO:0008721)
- OsI_16936 (Serine racemase): enables, ISS

DNA binding (molecular function, GO:0003677)
- Hd1 (B box-type domain-containing protein): enables, ISS PMID:11148291
- EHD1 (Two-component response regulator EHD1): enables, IDA PMID:15078816

DNA-binding transcription factor activity (molecular function, GO:0003700)
- AP2-5 (APETALA2-like protein 5): enables, IDA PMID:22408071
- Hd1: enables, ISS PMID:11148291
- OsI_04073 (AP2/ERF domain-containing protein): enables, IDA PMID:21854687
- MYBS1 (Transcription factor MYBS1): enables, ISS
- BIERF4 (AP2/ERF domain-containing protein): enables, IC PMID:16436304
- WRKY71 (WRKY transcription factor WRKY71): enables, IDA PMID:15047897
- BIERF2 (AP2/ERF domain-containing protein): enables, ISS PMID:16436304
- MYBS2 (Transcription factor MYBS2): enables, ISS
- IRO2 (Protein IRON-RELATED TRANSCRIPTION FACTOR 2): enables, ISS

FAD binding (molecular function, GO:0071949)
- PDS1 (15-cis-phytoene desaturase, chloroplastic/chromoplastic): enables, IDA PMID:28669634; enables, IDA PMID:26147209; enables, IDA PMID:29176862

GTPase activator activity (molecular function, GO:0005096)
- OsI_07012 (GTPase activating protein 1): enables, ISS

IgE binding (molecular function, GO:0019863)
- WAXY (Granule-bound starch synthase 1, chloroplastic/amyloplastic): enables, IDA PMID:24016103
- OsI_13867 (Cupincin): enables, IDA PMID:23763241

L-serine ammonia-lyase activity (molecular function, GO:0003941)
- OsI_16936: enables, ISS

NAD-dependent protein lysine deacetylase activity (molecular function, GO:0034979)
- SRT1 (NAD-dependent protein deacetylase SRT1): enables, EXP PMID:17468215

RNA binding (molecular function, GO:0003723)
- eIF4E (eIF-4F 25 kDa subunit): enables, ISS

S-(hydroxymethyl)glutathione dehydrogenase (NAD+) activity (molecular function, GO:0106322)
- ADHIII (Alcohol dehydrogenase class-3): enables, ISS

S-(hydroxymethyl)glutathione dehydrogenase (NADP+) activity (molecular function, GO:0106321)
- ADHIII: enables, ISS

UDP-glucosyltransferase activity (molecular function, GO:0035251)
- CGT: enables, IDA PMID:19411659

UDP-glycosyltransferase activity (molecular function, GO:0008194)
- UGT88C3 (Malvidin galactosylase UGT88C3): enables, ISS

acireductone dioxygenase [iron(II)-requiring] activity (molecular function, GO:0010309)
- ARD1 (Acireductone dioxygenase 1): enables, EXP PMID:16297065

actin filament binding (molecular function, GO:0051015)
- VLN4 (Villin-4): enables, ISS
- VLN1 (Villin-1): enables, ISS

alcohol dehydrogenase (NAD+) activity (molecular function, GO:0004022)
- ADH1 (Alcohol dehydrogenase 1): enables, ISS
- ADH2 (Alcohol dehydrogenase 2): enables, ISS
- ADHIII: enables, ISS

aldehyde oxygenase (deformylating) activity (molecular function, GO:0071771)
- GL18 (Very-long-chain aldehyde decarbonylase GL1-8): enables, ISS
- GL1-6 (Very-long-chain aldehyde decarbonylase GL1-6): enables, ISS
- GL1-5 (Very-long-chain aldehyde decarbonylase GL1-5): enables, ISS
- GL1-11 (Very-long-chain aldehyde decarbonylase GL1-11): enables, ISS
- GL1-2 (Very-long-chain aldehyde decarbonylase GL1-2): enables, ISS
- GL1-9 (Very-long-chain aldehyde decarbonylase GL1-9): enables, ISS
- GL1-4 (Very-long-chain aldehyde decarbonylase GL1-4): enables, ISS
- GL1-1 (Very-long-chain aldehyde decarbonylase GL1-1): enables, ISS

allene-oxide cyclase activity (molecular function, GO:0046423)
- AOC (Allene oxide cyclase, chloroplastic): enables, ISS

alpha-amylase activity (molecular function, GO:0004556)
- AMYC2 (Alpha-amylase isozyme 2A): enables, ISS

aralkylamine N-acetyltransferase activity (molecular function, GO:0004059)
- SNAT1 (Serotonin N-acetyltransferase 1, chloroplastic): enables, ISS

arginase activity (molecular function, GO:0004053)
- B0616E02-H0507E05.7 (Arginase 1, mitochondrial): enables, IDA PMID:20631318; enables, ISS

beta-glucosidase activity (molecular function, GO:0008422)
- BGLU12 (Beta-glucosidase 12): enables, ISS

betaine-aldehyde dehydrogenase (NAD+) activity (molecular function, GO:0008802)
- BADH2 (Betaine aldehyde dehydrogenase 2): enables, ISS

calmodulin binding (molecular function, GO:0005516)
- OsI_35919 (Protein KTI12 homolog): enables, ISS

catalase activity (molecular function, GO:0004096)
- OsI_09857 (Catalase isozyme C): enables, ISS

copper chaperone activity (molecular function, GO:0016531)
- OsI_13305 (Cytochrome c oxidase assembly protein COX11, mitochondrial): enables, ISS

cysteine-type endopeptidase activity (molecular function, GO:0004197)
- OsI_16797 (Vacuolar-processing enzyme beta-isozyme 1): enables, ISS

cytochrome-c oxidase activity (molecular function, GO:0004129)
- COX3 (Cytochrome c oxidase subunit 3): enables, ISS

cytokinin dehydrogenase activity (molecular function, GO:0019139)
- CKX8 (Cytokinin dehydrogenase 8): enables, ISS

endochitinase activity (molecular function, GO:0008843)
- Cht7 (Chitinase 7): enables, EXP PMID:10890535

ent-isokaurene synthase activity (molecular function, GO:0034281)
- KSL5 (Ent-isokaur-15-ene synthase): enables, EXP PMID:17456599

ferredoxin-NADP+ reductase activity (molecular function, GO:0004324)
- OsI_21320 (Ferredoxin--NADP reductase, leaf isozyme 1, chloroplastic): enables, ISS
- OsI_05475 (Ferredoxin--NADP reductase, leaf isozyme 2, chloroplastic): enables, ISS

glycerophospholipid phospholipase A1 activity (molecular function, GO:0008970)
- OsI_21081 (Phospholipase A1-II 7): enables, ISS
- OsI_03084 (Phospholipase A1-II 2): enables, ISS
- OsI_03088 (Phospholipase A1-II 3): enables, ISS
- OsI_03083 (Phospholipase A1-II 1): enables, ISS
- OsI_03470 (Phospholipase A1-II 5): enables, ISS

histone H3R17 methyltransferase activity (molecular function, GO:0035642)
- CARM1 (Probable histone-arginine methyltransferase CARM1): enables, ISS

histone H3R2 methyltransferase activity (molecular function, GO:0070611)
- CARM1: enables, ISS

histone H3R26 methyltransferase activity (molecular function, GO:0140903)
- CARM1: enables, ISS

identical protein binding (molecular function, GO:0042802)
- OsI_35589 (Uncharacterized protein): enables, IPI with UniProtKB:A2ZCS6 PMID:25024433
- RGA5 (CC-NB-LRR-type protein): enables, IPI with UniProtKB:R9RU01 PMID:25024433

indole-3-acetic acid amido synthetase activity (molecular function, GO:0010279)
- GH3.8: enables, IDA PMID:18192436

indole-3-pyruvate monooxygenase activity (molecular function, GO:0103075)
- YUCCA8 (Indole-3-pyruvate monooxygenase YUCCA8): enables, ISS

inositol hexakisphosphate binding (molecular function, GO:0000822)
- OsI_15707 (F-box domain-containing protein): enables, ISS
- TIR1 (Transport inhibitor response 1 domain-containing protein): enables, ISS

inositol-1,3,4,5,6-pentakisphosphate 2-kinase activity (molecular function, GO:0035299)
- IPK1 (Inositol-pentakisphosphate 2-kinase IPK1): enables, ISS

inositol-1,3,4,6-tetrakisphosphate 5-kinase activity (molecular function, GO:0047326)
- IPK2 (Inositol polyphosphate multikinase IPK2): enables, ISS

mRNA binding (molecular function, GO:0003729)
- PETs (Polyprotein of EF-Ts, chloroplastic): enables, ISS

manganese ion binding (molecular function, GO:0030145)
- B0616E02-H0507E05.7: enables, IDA PMID:20631318

metal ion binding (molecular function, GO:0046872)
- CDT3 (Protein CADMIUM TOLERANCE 3): enables, ISS
- CDT1 (Protein CADMIUM TOLERANCE 1): enables, ISS
- CDT5 (Protein CADMIUM TOLERANCE 5): enables, ISS

metal ion sequestering activity (molecular function, GO:0140487)
- CDT3: enables, ISS
- CDT1: enables, ISS
- CDT5: enables, ISS

metalloendopeptidase activity (molecular function, GO:0004222)
- OsI_13867: enables, IDA PMID:27064905
- OsI_23765 (Stromal processing peptidase, chloroplastic): enables, IMP PMID:20097911

methionine adenosyltransferase activity (molecular function, GO:0004478)
- SAM1 (S-adenosylmethionine synthase 1): enables, ISS

microtubule binding (molecular function, GO:0008017)
- OsI_26011 (SKA complex subunit 1 homolog): enables, ISS

molybdopterin synthase activity (molecular function, GO:0030366)
- MOCS2 (Molybdopterin synthase catalytic subunit): contributes to, ISS

phenylalanine ammonia-lyase activity (molecular function, GO:0045548)
- ZB8 (Phenylalanine ammonia-lyase): enables, ISS

phosphatidylethanolamine binding (molecular function, GO:0008429)
- Hd3a (Hd3a protein): enables, ISS PMID:12407188; enables, ISS PMID:10583960

phosphomannomutase activity (molecular function, GO:0004615)
- PMM (Phosphomannomutase): enables, ISS

phytoene dehydrogenase activity (molecular function, GO:0016166)
- PDS1: enables, IDA PMID:26147209; enables, IDA PMID:29176862

polyprenal reductase activity (molecular function, GO:0160198)
- OsI_26070 (Polyprenal reductase 2): enables, ISS
- OsI_17065 (Polyprenal reductase 1): enables, ISS

porin activity (molecular function, GO:0015288)
- OEP21 (Outer envelope pore protein 21, chloroplastic): enables, ISS

promoter-specific chromatin binding (molecular function, GO:1990841)
- WRKY71: enables, IDA PMID:15047897

protein binding (molecular function, GO:0005515)
- NAC20 (NAC domain-containing protein 20): enables, IPI with UniProtKB:A2WQE4 PMID:27872632; enables, IPI with UniProtKB:A2WQE4 PMID:32989010
- NAC26 (NAC domain-containing protein 26): enables, IPI with UniProtKB:A2WJP3 PMID:27872632; enables, IPI with UniProtKB:A2WJP3 PMID:32989010; enables, IPI with UniProtKB:B8AE67 PMID:27872632
- XA21 (Receptor kinase-like protein Xa21): enables, IPI with UniProtKB:Q6EPZ0 PMID:19825552; enables, IPI with UniProtKB:B8BF91 PMID:20118235; enables, IPI with UniProtKB:Q65XV2 PMID:20118235
- NAC23 (NAC domain-containing protein 23): enables, IPI with UniProtKB:A2WQE4 PMID:27872632
- ATG4B (Cysteine protease ATG4B): enables, IPI with GR_protein:Q2XPP5 PMID:17082902
- OsI_35589: enables, IPI with UniProtKB:R9RU01 PMID:25024433
- ATG8A (Autophagy-related protein 8A): enables, IPI with GR_protein:Q2XPP5 PMID:17082902
- OsI_13305: enables, IPI with UniProtKB:B8BNY7 PMID:37499659
- RGA5: enables, IPI with UniProtKB:A2ZCS6 PMID:25024433
- DUYAO (Meiotic driver DUYAO): enables, IPI with UniProtKB:A2XLF5 PMID:37499659
- WRKY62 (WRKY transcription factor WRKY62): enables, IPI with UniProtKB:Q1MX30 PMID:20118235

protein homodimerization activity (molecular function, GO:0042803)
- NAC20: enables, IDA PMID:32989010
- NAC26: enables, IDA PMID:32989010
- MYBS1: enables, ISS
- SWEET1B (Bidirectional sugar transporter SWEET1b): enables, ISS PMID:38183427

protein sequestering activity (molecular function, GO:0140311)
- DUYAO: enables, IDA (has input UniProtKB:A2XLF5) PMID:37499659
- JIEYAO (Meiotic drive suppressor JIEYAO): enables, IDA (has input UniProtKB:B8BNY7) PMID:37499659

protein serine kinase activity (molecular function, GO:0106310)
- OSK4 (Serine/threonine protein kinase OSK4): enables, ISS
- XA21: enables, EXP PMID:11927577
- OSK3 (Serine/threonine protein kinase OSK3): enables, ISS
- OsI_16820 (Salt tolerance receptor-like cytoplasmic kinase 1): enables, ISS

protein serine/threonine kinase activity (molecular function, GO:0004674)
- XA21: enables, IDA PMID:11927577

protein tyrosine kinase activity (molecular function, GO:0004713)
- OsI_16820: enables, ISS

protein-arginine omega-N asymmetric methyltransferase activity (molecular function, GO:0035242)
- PRMT3 (Probable protein arginine N-methyltransferase 3): enables, ISS
- PRMT1 (Protein arginine N-methyltransferase 1): enables, ISS

protein-arginine omega-N monomethyltransferase activity (molecular function, GO:0035241)
- PRMT3: enables, ISS
- PRMT1: enables, ISS

protein-ribulosamine 3-kinase activity (molecular function, GO:0102193)
- OsI_09747 (Protein-ribulosamine 3-kinase, chloroplastic): enables, ISS

sequence-specific DNA binding (molecular function, GO:0043565)
- OsI_04073: enables, IDA PMID:21854687

serine racemase activity (molecular function, GO:0030378)
- OsI_16936: enables, ISS

steroid 22S-hydroxylase activity (molecular function, GO:0160191)
- CYP90B2 (Steroid (22S)-hydroxylase): enables, ISS

sugar transmembrane transporter activity (molecular function, GO:0051119)
- SWEET12 (Bidirectional sugar transporter SWEET12): enables, ISS PMID:21107422
- SWEET7B (Bidirectional sugar transporter SWEET7b): enables, ISS PMID:21107422
- SWEET2A (Bidirectional sugar transporter SWEET2a): enables, ISS PMID:21107422
- SWEET2B (Bidirectional sugar transporter SWEET2b): enables, ISS PMID:21107422
- SWEET7C (Bidirectional sugar transporter SWEET7c): enables, ISS PMID:21107422
- SWEET14 (Bidirectional sugar transporter SWEET14): enables, ISS PMID:21107422
- SWEET15 (Bidirectional sugar transporter SWEET15): enables, ISS PMID:21107422
- SWEET6A (Bidirectional sugar transporter SWEET6a): enables, ISS PMID:21107422
- SWEET4 (Bidirectional sugar transporter SWEET4): enables, ISS PMID:21107422
- SWEET6B (Bidirectional sugar transporter SWEET6b): enables, ISS PMID:21107422
- SWEET1B: enables, ISS PMID:38183427; enables, ISS PMID:21107422
- SWEET11 (Bidirectional sugar transporter SWEET11): enables, ISS PMID:21107422

syn-pimara-7,15-diene synthase activity (molecular function, GO:0034279)
- KSL4 (9-beta-pimara-7,15-diene synthase, chloroplastic): enables, EXP PMID:15299118

thioredoxin-dependent peroxiredoxin activity (molecular function, GO:0140824)
- OsI_026085 (1-Cys peroxiredoxin B): enables, ISS
- OsI_22010 (Putative peroxiredoxin Q, chloroplastic): enables, ISS
- OsI_27030 (1-Cys peroxiredoxin A): enables, ISS

transcription cis-regulatory region binding (molecular function, GO:0000976)
- AP2-5: enables, IDA PMID:22408071
- OsI_04073: enables, IDA PMID:21854687

translation elongation factor binding (molecular function, GO:0061770)
- PETs: enables, ISS

translation initiation factor activity (molecular function, GO:0003743)
- eIF4E: enables, ISS

ubiquitin protein ligase activity (molecular function, GO:0061630)
- GW2 (E3 ubiquitin-protein ligase GW2): enables, IDA PMID:17417637
- RING454 (Ring-type E3 ubiquitin ligase 454): enables, ISS

urease activity (molecular function, GO:0009039)
- E0ZS48 (Urease): enables, IDA PMID:20631318

voltage-gated monoatomic anion channel activity (molecular function, GO:0008308)
- OEP21: enables, ISS

zinc ion binding (molecular function, GO:0008270)
- Hd1: enables, ISS PMID:11148291
- OsI_13867: enables, IDA PMID:27064905

Cajal body (cellular component, GO:0015030)
- OsI_11177 (U2 small nuclear ribonucleoprotein B''): located in, ISS

Golgi membrane (cellular component, GO:0000139)
- STLP1 (Sialyltransferase-like protein 1): located in, ISS
- STLP2 (Sialyltransferase-like protein 2): located in, ISS
- STLP3 (Sialyltransferase-like protein 3): located in, ISS

U1 snRNP (cellular component, GO:0005685)
- OsI_18512 (U1 small nuclear ribonucleoprotein A): part of, ISS

U2 snRNP (cellular component, GO:0005686)
- OsI_11177: part of, ISS

actin filament bundle (cellular component, GO:0032432)
- VLN4: located in, ISS
- VLN1: located in, ISS

autophagosome (cellular component, GO:0005776)
- JIEYAO: located in, IDA PMID:37499659

chloroplast (cellular component, GO:0009507)
- PDS1: located in, ISS
- PETs: located in, ISS
- OsI_23765: located in, IDA PMID:20097911

chloroplast outer membrane (cellular component, GO:0009707)
- OEP21: located in, ISS

chloroplast ribosome (cellular component, GO:0043253)
- PETs: located in, ISS

chloroplast thylakoid membrane (cellular component, GO:0009535)
- OsMGD: located in, ISS PMID:15088147

chloroplast thylakoid membrane protein complex (cellular component, GO:0098807)
- OsI_21320: part of, ISS
- OsI_05475: part of, ISS
- TROL (Protein THYLAKOID RHODANESE-LIKE, chloroplastic): part of, ISS

chromoplast (cellular component, GO:0009509)
- PDS1: located in, ISS

chromosome (cellular component, GO:0005694)
- ZIP4 (TPR repeat-containing protein ZIP4): located in, ISS
- H0410G08.11 (Double-strand break repair protein MRE11): located in, ISS
- NBS1 (Nibrin homolog): located in, ISS

cytoplasm (cellular component, GO:0005737)
- OsI_21081: located in, ISS
- GW2: located in, EXP PMID:17417637
- RPL11 (Large ribosomal subunit protein uL5): located in, ISS
- HD6 (Casein kinase II subunit alpha-2): located in, ISS
- NSHB1 (Anaerobic nitrite reductase NSHB1): located in, IDA PMID:29044557
- SAPK3 (Serine/threonine-protein kinase SAPK3): located in, ISS
- eIF4E: located in, ISS
- NAC23: located in, IDA PMID:27872632
- OsI_03084: located in, ISS
- NSHB4 (Anaerobic nitrite reductase NSHB4): located in, ISS
- ADH1: located in, ISS
- RING454: located in, ISS
- NPR1 (BTB/POZ domain and ankyrin repeat-containing protein NPR1): located in, ISS
- ATG4B: located in, ISS
- BADH2: located in, ISS
- NSHB3 (Anaerobic nitrite reductase NSHB3): located in, ISS
- ATG4A (Cysteine protease ATG4A): located in, ISS
- SPX4 (SPX domain-containing protein 4): located in, ISS
- RPL5A (Large ribosomal subunit protein uL18): located in, ISS
- OsI_35919: located in, ISS
- OsI_03083: located in, ISS
- OsI_03470: located in, ISS
- OsI_026085: located in, ISS
- NSHB2 (Anaerobic nitrite reductase NSHB2): located in, IDA PMID:29044557
- ADH2: located in, ISS
- Alba1 (DNA/RNA-binding protein Alba-like domain-containing protein): part of, IDA PMID:24534105
- ADHIII: located in, ISS
- PMM: located in, ISS
- ASR5 (Abscisic stress-ripening protein 5): located in, ISS
- NSHB5 (Anaerobic nitrite reductase NSHB5): located in, ISS
- LO9-177 (KxDL motif-containing protein LO9-177): located in, ISS
- OsI_11177: located in, ISS
- ARP7 (Actin-related protein 7): located in, ISS
- PHR2 (Protein PHOSPHATE STARVATION RESPONSE 2): located in, ISS
- OsI_27030: located in, ISS
- ARP4 (Actin-related protein 4): located in, ISS

cytosol (cellular component, GO:0005829)
- OsI_07012: located in, ISS
- OsI_28170 (Obg-like ATPase 1): located in, ISS

early endosome membrane (cellular component, GO:0031901)
- LRR1 (Leucine-rich repeat protein 1): located in, ISS

elongator holoenzyme complex (cellular component, GO:0033588)
- OsI_35919: part of, ISS

endoplasmic reticulum (cellular component, GO:0005783)
- NAC20: located in, IDA PMID:27872632
- YUCCA8: located in, ISS
- UGT88C3: located in, ISS

endoplasmic reticulum membrane (cellular component, GO:0005789)
- GL18: located in, ISS
- GL1-6: located in, ISS
- XA21: located in, ISS
- ETR4 (Ethylene receptor 4): located in, ISS
- GL1-5: located in, ISS
- GL1-11: located in, ISS
- ETR3 (Ethylene receptor 3): located in, ISS
- ETR2 (Ethylene receptor 2): located in, ISS
- GL1-2: located in, ISS
- COLD1 (GPCR-type G protein COLD1): located in, ISS
- GL1-9: located in, ISS
- GL1-4: located in, ISS
- FAAH (Fatty acid amide hydrolase): located in, ISS
- ERS1 (Probable ethylene response sensor 1): located in, ISS
- ERS2 (Probable ethylene response sensor 2): located in, ISS
- GL1-1: located in, ISS

etioplast membrane (cellular component, GO:0034426)
- OEP21: located in, ISS

extracellular region (cellular component, GO:0005576)
- OsI_13867: located in, IDA PMID:27064905

glyoxysome (cellular component, GO:0009514)
- OsI_09857: located in, ISS

late endosome membrane (cellular component, GO:0031902)
- LRR1: located in, ISS

membrane (cellular component, GO:0016020)
- PDS1: located in, EXP PMID:26147209

mitochondrial inner membrane (cellular component, GO:0005743)
- COX3: located in, ISS
- MT-CYB (Cytochrome b): located in, ISS
- CCMH (Cytochrome c-type biogenesis CcmH-like mitochondrial protein): located in, ISS

mitochondrial matrix (cellular component, GO:0005759)
- H0219H12.4: located in, ISS
- EFTS (Elongation factor Ts, mitochondrial): located in, ISS

mitochondrion (cellular component, GO:0005739)
- ccmFn (Cytochrome c assembly protein domain-containing protein): located in, IC PMID:12520024
- rps7 (Small ribosomal subunit protein uS7m): located in, IC PMID:12520024
- atp6 (ATP synthase subunit a): located in, IC PMID:12520024
- nad4 (NADH-ubiquinone oxidoreductase chain 4): located in, IC PMID:12520024
- ccmB (Cytochrome c biogenesis B): located in, IC PMID:12520024
- mat-r (Reverse transcriptase domain-containing protein): located in, IC PMID:12520024
- orf181 (Retrotransposon protein, putative, Ty1-copia subclass): located in, IC PMID:12520024
- cox2 (Cytochrome c oxidase subunit 2): located in, IC PMID:12520024
- rps12 (Ribosomal protein S12, mitochondrial): located in, IC PMID:12520024
- nad2 (NADH:quinone oxidoreductase/Mrp antiporter transmembrane domain-containing protein): located in, IC PMID:12520024
- rps3 (Small ribosomal subunit protein uS3m): located in, IC PMID:12520024
- nad9 (NADH dehydrogenase [ubiquinone] iron-sulfur protein 3): located in, IC PMID:12520024
- orf241 (Glycosyl transferase 48 domain-containing protein): located in, IC PMID:12520024
- ccmFc (Cytochrome C biogenesis Fc): located in, IC PMID:12520024
- RF2 (Protein FERTILITY RESTORER RF2, mitochondrial): located in, IDA PMID:24280374; located in, EXP PMID:21265890
- Q00058 (ATP synthase protein MI25): located in, IC PMID:12520024; located in, ISS PMID:1617739
- orf160 (Uncharacterized protein orf160): located in, IC PMID:12520024
- rps4 (Small ribosomal subunit protein uS4c): located in, IC PMID:12520024
- orf25 (ATP synthase protein MI25): located in, IC PMID:12520024
- orf284 (Uncharacterized protein orf284): located in, IC PMID:12520024
- cob (Cytochrome b): located in, IC PMID:12520024
- orf183 (Uncharacterized protein orf183): located in, IC PMID:12520024
- rps1 (Ribosomal protein S1): located in, IC PMID:12520024
- orf194 (Uncharacterized protein): located in, IC PMID:12520024
- nad7 (NADH dehydrogenase [ubiquinone] iron-sulfur protein 2): located in, IC PMID:12520024
- cox3 (Cytochrome c oxidase subunit 3): located in, IC PMID:12520024
- orf161 (Uncharacterized protein orf161): located in, IC PMID:12520024
- nad3 (NADH-ubiquinone oxidoreductase chain 3): located in, IC PMID:12520024
- ccmC (Putative cytochrome c biosynthesis ccmC-like mitochondrial protein): located in, IC PMID:12520024
- nad4L (NADH-ubiquinone oxidoreductase chain 4L): located in, IC PMID:12520024
- orfX (Ribosomal protein L2): located in, IC PMID:12520024
- rps2 (Ribosomal protein small subunit 2): located in, IC PMID:12520024
- orf165 (Uncharacterized protein orf165): located in, IC PMID:12520024
- atp8 (H(+)-transporting two-sector ATPase): located in, IC PMID:12520024
- orf152b (Uncharacterized protein orf152b): located in, IC PMID:12520024
- nad6 (NADH-ubiquinone oxidoreductase chain 6): located in, IC PMID:12520024
- orf187 (Uncharacterized protein orf187): located in, IC PMID:12520024
- DUYAO: located in, IDA PMID:37499659
- cox1 (Cytochrome c oxidase subunit 1): located in, IC PMID:12520024
- RPL2 (Large ribosomal subunit protein uL2m): located in, IC PMID:12520024
- orf152a (Uncharacterized protein orf152): located in, IC PMID:12520024
- atp9 (ATP synthase subunit 9, mitochondrial): located in, IC PMID:12520024
- EG1 (Phospholipase A1 EG1, chloroplastic/mitochondrial): located in, ISS
- orf224 (ATP synthase YMF19-like N-terminal domain-containing protein): located in, IC PMID:12520024
- orf173 (Uncharacterized protein orf173c): located in, IC PMID:12520024
- ATP9 (ATP synthase subunit 9, mitochondrial): located in, IC PMID:12520024
- rpl16 (Large ribosomal subunit protein uL16m): located in, IC PMID:12520024
- ATPA (ATP synthase subunit alpha, mitochondrial): located in, IC PMID:12520024
- orf490 (Reverse transcriptase Ty1/copia-type domain-containing protein): located in, IC PMID:12520024
- orf153 (Uncharacterized protein orf153): located in, IC PMID:12520024
- orf162 (Uncharacterized protein orf162): located in, IC PMID:12520024
- rps19 (Ribosomal protein S19): located in, IC PMID:12520024
- COX3: located in, IC PMID:12520024; located in, ISS PMID:1617739; located in, ISS PMID:2158075
- GCD1 (Protein GAMETE CELL DEFECTIVE 1, mitochondrial): located in, ISS
- rpl5 (Large ribosomal subunit protein uL5m): located in, IC PMID:12520024
- orf176 (Uncharacterized protein orf173b): located in, IC PMID:12520024
- MT-CYB: located in, IC PMID:12520024
- rps13 (Small ribosomal subunit protein uS13m): located in, IC PMID:12520024

molybdopterin synthase complex (cellular component, GO:1990140)
- OsI_07667 (Molybdopterin synthase sulfur carrier subunit): part of, ISS
- MOCS2: part of, ISS

nucleolus (cellular component, GO:0005730)
- OsI_11177: NOT located in, ISS

nucleoplasm (cellular component, GO:0005654)
- OsI_11177: located in, ISS

nucleus (cellular component, GO:0005634)
- RH10: located in, EXP PMID:26848586
- OsI_26966 (Origin of replication complex subunit 6): located in, ISS
- ZIP4: located in, ISS
- OSK4: located in, ISS
- GRF1 (Growth-regulating factor 1): located in, IDA PMID:10712532
- OsI_05696 (Protein G1-like3): located in, ISS
- SRT1: located in, EXP PMID:17468215
- NAC20: located in, IDA PMID:32989010
- NAC26: located in, IDA PMID:27872632; located in, IDA PMID:32989010
- RPL11: located in, ISS
- XA21: located in, ISS
- NSHB1: located in, IDA PMID:29044557
- SAPK3: located in, ISS
- FCA (Flowering time control protein FCA): located in, ISS
- AP2-5: located in, IDA PMID:22408071
- OsI_24078 (Protein G1-like2): located in, ISS
- OsI_23032 (G patch domain-containing protein TGH homolog): located in, ISS
- eIF4E: located in, ISS
- Hd1: located in, ISS PMID:11148291
- KIN17 (KIN17-like protein): located in, ISS
- OsI_04073: located in, ISS
- WOX11 (WUSCHEL-related homeobox 11): located in, ISS
- OSK3: located in, ISS
- NSHB4: located in, ISS
- WRKY51 (WRKY transcription factor WRKY51): located in, ISS
- NPR1: located in, ISS
- UGT88C3: located in, ISS
- OsI_16643 (Protein G1-like4): located in, ISS
- NSHB3: located in, ISS
- H0410G08.11: located in, ISS
- SPX1 (SPX domain-containing protein 1): located in, ISS
- OsI_10694 (Protein G1-like7): located in, ISS
- ARP6 (Actin-related protein 6): located in, ISS
- OsI_19565 (Protein G1-like9): located in, ISS
- DMC1A (Meiotic recombination protein DMC1 homolog A): located in, ISS
- SPX4: located in, ISS
- WRKY71: located in, IDA PMID:16919842; located in, IDA PMID:15047897
- ARP5 (Actin-related protein 5): located in, ISS
- RPL5A: located in, ISS
- SNAT1: located in, ISS
- OsI_35919: located in, ISS
- H0219H12.4: located in, ISS
- OsI_05993 (Protein G1-like1): located in, ISS
- EZ1 (Histone-lysine N-methyltransferase EZ1): located in, IDA PMID:14527713
- WRKY28 (WRKY transcription factor WRKY28): located in, ISS
- OsI_026085: located in, ISS
- TIFY11A (Protein TIFY 11a): located in, ISS
- OsI_07012: located in, ISS
- DMC1B (Meiotic recombination protein DMC1 homolog B): located in, ISS
- OsI_09389 (Protein G1-like6): located in, ISS
- NSHB2: located in, IDA PMID:29044557
- SPX2 (SPX domain-containing protein 2): located in, ISS
- WRKY24 (WRKY transcription factor WRKY24): located in, ISS
- Alba1: part of, IDA PMID:24534105
- OsI_20303 (Protein G1-like8): located in, ISS
- ASR5: located in, ISS
- TIFY10C (Protein TIFY 10c): located in, ISS
- WRKY76 (WRKY transcription factor WRKY76): located in, ISS
- NSHB5: located in, ISS
- LO9-177: located in, ISS
- WRKY62: located in, ISS
- NBS1: located in, ISS
- HDR1 (Protein HEADING DATE REPRESSOR 1): located in, ISS
- NRR (Protein NEGATIVE REGULATOR OF RESISTANCE): located in, EXP PMID:16115061
- NUG2 (Nuclear/nucleolar GTPase 2): located in, ISS
- ARP7: located in, ISS
- OsI_27030: located in, ISS
- ARP4: located in, ISS
- OsI_13614 (Origin of replication complex subunit 5): located in, ISS

peroxisome (cellular component, GO:0005777)
- GLO4: located in, ISS
- BADH2: located in, ISS
- GLO2: located in, ISS
- GLO5: located in, ISS
- OsI_09857: located in, ISS
- GLO3: located in, ISS
- GLO1: located in, ISS
